microRNA set: NONHSAG035896
Species: Homo sapiens
Database: miEAA, NPInter precursor

microRNAs (3):
- hsa-mir-137
- hsa-mir-32
- hsa-mir-448
